Riftia pachyptila: curated Gene Ontology annotations
Source: UniProt-GOA
Evidence codes: NAS non-traceable author statement

chitin localization (biological process, GO:0006033)
- Q9NH13 (Exoskeleton protein RP43): involved in, NAS PMID:10947956

extracellular matrix organization (biological process, GO:0030198)
- Q9NH13: involved in, NAS PMID:10947956
